propofol
Homo sapiens, Harmonizome dataset GeneRIF Biological Term Annotations

A phenol resulting from the formal substitution of the hydrogen at the 2 position of 1,3-diisopropylbenzene by a hydroxy group. (Chemical Entities of Biological Interest Ontology, CHEBI_44915)

Set type: biological term
Association: gene-biological term associations from literature-supported statements describing functions of genes
Measurement: association by literature curation

Genes (20):
ALB, ANXA1, BCAR1, CYP2B6, CYP2C19, CYP2D6, GABRA1, GABRB3, GABRG2, GLRA1, HIF1A, HTR3A, ITGB2, MAPK14, MIR199A1, MIR199A2, MMP9, NFE2L2, STAT5A, STAT5B
